a-ATR (YW) (ATR)
Homo sapiens, Harmonizome dataset NURSA Protein Complexes

Set type: protein complex
Association: protein-protein complex associations by identification of protein in complex recovered using IP-MS
Measurement: protein complex by immuno-precipitation followed by mass spectrometry

Genes (317):
UBA1, SNRNP200, DCD, TTR, TCP1, LDHA, TUBB2A, DDX18, A2M, TRIP13, ANAPC2, HNRNPA2B1, LCN1, CKAP5, RFX7, PUF60, ACTG1, PPP1R10, PCNA, ENAH, DDX21, INF2, NUMA1, TARDBP, TAF10,
FAM161A, FASN, RBMXL1, PDS5A, WDR82, XPO4, SMARCC2, TRIM21, ILF2, DHX9, ANXA1, TUBB, TALDO1, HSPA8, SFPQ, RPS3, CDC27, NOP2, DBT, HSPD1, KIF23, RBM25, TOP2A, ANAPC7, RPLP2,
PRR4, CDAN1, GCN1, CARM1, MTREX, CHAMP1, APOA1, CABIN1, ATR, MKI67, ANAPC5, SMARCA4, POLDIP3, SCAF11, CLASP1, RIF1, TRIM28, C4B, CNOT3, PRPF40A, RFC5, POLD1, EIF4A1, STRIP2, HSPA6,
RPL7A, ANAPC10, PARP1, EP300, ATRIP, ZBTB43, FLNA, VASP, ISY1, TCOF1, LTF, RIMKLB, HNRNPD, UBAP2L, SMARCB1, EDC4, ATM, HNRNPK, UBN1, HSP90AA1, HDGF, SF3B3, TOX3, SQSTM1, MPO,
WIZ, MEPCE, BUB3, ZNF687, KHDRBS1, EEF2, RPS4X, DYNC1H1, CCT3, PPP1CA, CAMK2B, CAND1, DIDO1, RFXAP, GAPDH, RSBN1L, CALM2, PDIA4, NPM1, PSAT1, TUBA3E, TXLNG, ASF1A, HNRNPU, HDAC2,
NUDC, SEPTIN9, HNRNPM, CDK2, EXOSC9, NDRG1, KIF20A, H1-2, KPNB1, DSP, CDC23, RPL11, S100A7, DDX17, CDK9, GTF3C1, ANKRD62, API5, MYBBP1A, PHF8, TPR, PRDX4, H4C15, USO1, H1-3,
BRIX1, H2AZ2, MTA2, EEF1A1, IPO7, CREBBP, SEPTIN2, ALDOA, GTF3C3, SCAF4, EIF4A2, MDC1, RFC3, ZMYM4, PPIB, DKC1, RPS27A, SIN3A, HSPA1L, PRKDC, HSPB1, RPS6, PGK1, TMPO, GATAD2B,
PRDX2, PRDX1, PBRM1, HEXIM1, RPL7, EBNA1BP2, DYNC1I2, NEDD4L, MAGED2, EEF1D, PKP3, ENO1, DEAF1, RPL13, SMARCA5, MORC3, AKIRIN2, GTF3C2, SPTBN1, DNTTIP1, EIF2S1, TUBB4B, U2AF2, CIT, HNRNPF,
HNRNPC, RBM39, DDX39A, CYP24A1, PHGDH, TOX4, PAGR1, RPL18A, CSE1L, RPLP0, RFC4, MYBPC2, CDC5L, NUP58, STK4, ELAVL1, TKT, RPL24, AFTPH, GTF3C4, MATR3, RPL21, RPS14, RPL5, CCT8,
KIF2C, GIGYF2, YWHAZ, RPL6, RPL23AP5, PSMA6, DDX52, IGFBP3, ANAPC1, ACTA2, EIF4G1, TUBA1B, PPP1CC, SET, RRM2, RPS8, TUBB3, NACA, TASOR, PIBF1, CCNT1, HDAC1, RFC1, RCN1, ANAPC4,
STK3, HSP90AB1, CDC16, FTH1, TASOR2, HSPA1B, GTF2I, U2AF1, RPL3, PCBP1, TUBA1C, HSP90B1, DDX5, HNRNPA1, KDM1A, MOCOS, HPR, PCBP2, PCBP3, RELA, H2BC6, ELOC, EXOSC4, HLTF, RAVER1,
RAN, DHX15, WDR5, YWHAG, NUCLEOLIN, RACGAP1, DLGAP5, XRCC6, PFKM, TOP2B, GTF3C5, HSPA9, HIRA, TUBA1A, CNOT1, TPI1, RPL8, PRPF4, XPO1, LMNA, FEN1, VIM, CHD9, ZMYND8, ACTB,
ANXA2, RPL12, HSPA5, ACTC1, PPP1CB, ALYREF, UBN2, RFC2, ZMYM2, TOP1, CAMK2G, HCFC1, EEF1A2, MYH9, PKM, AHNAK, RRBP1
